Organism: Canis lupus familiaris
Source: Gene Ontology annotations
Aspect: biological process
Evidence codes: IEA electronic annotation

Genes annotated directly (3):
- MBOAT1 (membrane bound O-acyltransferase domain containing 1): involved in, IEA
- LPCAT3 (lysophosphatidylcholine acyltransferase 3): involved in, IEA
- PLA2G2F (phospholipase A2 group IIF): involved in, IEA

GO term: phosphatidylserine acyl-chain remodeling
Remodeling the acyl chains of phosphatidylserine, through sequential deacylation and re-acylation reactions, to generate phosphatidylserine containing different types of fatty acid acyl chains.
Identifier: GO:0036150
Synonyms: phosphatidyl-L-serine acyl-chain remodeling; phosphatidylserine acyl-chain remodelling
Parent terms: is a phosphatidylserine metabolic process
